N-acylphosphatidylethanolamine metabolic process
Candida albicans SC5314, Gene Ontology annotations

The chemical reactions and pathways involving N-acylphosphatidylethanolamines. An N-acylphosphatidylethanolamine is a phosphatidylethanolamine substituted at nitrogen by an acyl group.

Identifier: GO:0070292
Synonyms: N-acylphosphatidylethanolamine metabolism; NAPE metabolic process; NAPE metabolism
Parent terms: is a phosphatidylethanolamine metabolic process
Aspect: biological process
Evidence codes: IBA biological aspect of ancestor

Genes annotated directly (1):
- CAALFM_C100470CA (N-acetylphosphatidylethanolamine-hydrolyzing phospholipase D): involved in, IBA
